Organism: Homo sapiens
Source: KEA3, PhosphoNetworks.rawKSI library
Content: substrates found on protein microarrays (PhosphoNetworks)

Substrates (11):
- ACTL6B (actin like 6B)
- ZAP70 (zeta chain of T cell receptor associated protein kinase 70)
- PPP2R5D (protein phosphatase 2 regulatory subunit B'delta)
- TMIGD2 (transmembrane and immunoglobulin domain containing 2)
- MYF6 (myogenic factor 6)
- HLCS (holocarboxylase synthetase)
- NCAPH2 (non-SMC condensin II complex subunit H2)
- MDM2 (MDM2 proto-oncogene)
- LUZP1 (leucine zipper protein 1)
- MAPK8 (mitogen-activated protein kinase 8)
- PLCD4 (phospholipase C delta 4)

Kinase: PNCK (pregnancy up-regulated nonubiquitous CaM kinase)
